Cell type: Conventional dendritic cell 1(cDC1), Brain
Species: Mus musculus
Database: CellMarker 2.0
Papers: Single-cell profiling identifies myeloid cell subsets with distinct fates during neuroinflammation. Science (New York, N.Y.) 2019 (PMID 30679343) | A single-cell atlas of mouse brain macrophages reveals unique transcriptional identities shaped by ontogeny and tissue environment. Nature neuroscience 2019 (PMID 31061494)
Tissue: Brain
Condition: normal

Marker genes (6):
- Cd24a (CD24a antigen): experiment (PMID 30679343)
- H2 (histocompatibility-2, MHC): experiment (PMID 30679343)
- Irf8 (interferon regulatory factor 8): experiment (PMID 30679343)
- Itgae (integrin alpha E, epithelial-associated): reported as CD103; experiment (PMID 30679343)
- Itgax (integrin alpha X): experiment (PMID 30679343)
- Xсr1: experiment (PMID 31061494)
